postsynaptic spectrin-associated cytoskeleton
Mus musculus, Gene Ontology annotations

The portion of the spectrin-associated cytoskeleton contained within the postsynapse.

Identifier: GO:0099189
Parent terms: is a spectrin-associated cytoskeleton; is a postsynaptic cytoskeleton
Aspect: cellular component
Evidence codes: IDA direct assay

Genes annotated directly (1):
- Sptbn2 (spectrin beta, non-erythrocytic 2): is active in, IDA (part of cerebellum) PMID:28576936; IDA (part of hippocampal formation) PMID:28576936
